Organism: Homo sapiens
Source: Probes & Drugs

Targets (16):
- GABRA1 (gamma-aminobutyric acid type A receptor subunit alpha1): biochemical pActivity 7.91
- GABRA2 (gamma-aminobutyric acid type A receptor subunit alpha2): biochemical pActivity 9.0
- GABRA3 (gamma-aminobutyric acid type A receptor subunit alpha3): biochemical pActivity 9.0
- GABRA4 (gamma-aminobutyric acid type A receptor subunit alpha4): biochemical pActivity 9.0
- GABRA5 (gamma-aminobutyric acid type A receptor subunit alpha5): biochemical pActivity 9.0
- GABRA6 (gamma-aminobutyric acid type A receptor subunit alpha6): biochemical pActivity 9.0
- GABRB1 (gamma-aminobutyric acid type A receptor subunit beta1): biochemical pActivity 9.0
- GABRB2 (gamma-aminobutyric acid type A receptor subunit beta2): biochemical pActivity 9.0
- GABRB3 (gamma-aminobutyric acid type A receptor subunit beta3): biochemical pActivity 7.91
- GABRD (gamma-aminobutyric acid type A receptor subunit delta): biochemical pActivity 9.0
- GABRE (gamma-aminobutyric acid type A receptor subunit epsilon): biochemical pActivity 9.0
- GABRG1 (gamma-aminobutyric acid type A receptor subunit gamma1): biochemical pActivity 9.0
- GABRG2 (gamma-aminobutyric acid type A receptor subunit gamma2): biochemical pActivity 7.91
- GABRG3 (gamma-aminobutyric acid type A receptor subunit gamma3): biochemical pActivity 9.0
- GABRP (gamma-aminobutyric acid type A receptor subunit pi): biochemical pActivity 9.0
- GABRQ (gamma-aminobutyric acid type A receptor subunit theta): biochemical pActivity 9.0

Compound: ABECARNIL
